microRNA set: C17orf100
Species: Homo sapiens
Database: miEAA, miRTarBase mature

microRNAs (2):
- hsa-miR-335-5p
- hsa-miR-181b-5p
